Organism: Candida albicans SC5314
Source: Gene Ontology annotations
Aspect: cellular component
Evidence codes: IEA electronic annotation

Genes annotated directly (1):
- KIN2 (serine/threonine protein kinase): located in, IEA

Further genes annotated to more specific terms (2):
- CAALFM_C106700WA (uncharacterized protein)
- GLC7 (type 1 serine/threonine-protein phosphatase catalytic subunit)

GO term: non-growing cell tip
A cell tip at which no growth takes place. For example, in fission yeast the cell end newly formed by cell division does not grow immediately upon its formation, and lacks actin cytoskeletal structures.
Identifier: GO:0035839
Synonyms: non-growing cell end
Parent terms: is a cell tip
Child terms with annotated genes: cell cortex of non-growing cell tip (2)
